Organism: Homo sapiens
Source: Harmonizome dataset DisGeNET Gene-Disease Associations
Set type: disease
Association: gene-disease associations curated from genetic association studies
Measurement: genetic association by data aggregation from genome-wide association and other genetic association studies

Genes (92):
POLR3E FN1 CCN2 SPP1 PIK3CG ADORA2A SMARCA4 BABAM2 OSM HAVCR1 VEGFA HSPB2 SLC12A1 SKIL SMAD2 LGMN CTNNB1 SFRP1 CCN4 SLC13A2 NOD2 AGTR2 NOD1 SMAD3 SEMA6A
HSPB3 CAV1 ARG1 TRPC6 CCL5 DTX4 F2R S100A4 PRDX1 MAPK14 CRK HSPA4 TFPI VNN1 TBX1 MAPK1 SETD2 STAT3 NOTCH3 GJA1 ERBB4 ID1 RNF19A EGF NPPC
GRAP2 NFE2L2 PIK3CB AHSA1 SLCO6A1 TGFB1 GABPA TREM1 EPHB2 HIF1A AGT B2M HGF S100A9 POLDIP2 IFNG LCN2 TAT PDGFRB PLG SERPINE1 PIK3CA S100A8 AIMP2 PTPA
HSPB1 CCL2 EFS GSTA3 ILK EXOC5 ARG2 C3AR1 MMP9 CBS REN TYROBP CCN3 DKK1 PPARA PIK3CD GSTK1

Gene set: Obstructive Nephropathy
Link: https://www.disgenet.org/browser/0/1/0/C0149939
